GARIN1A (Homo sapiens): relations recorded in curated interaction databases

GARIN1A interacts with RAB2A (IntAct/BioGRID) [PMID 28514442, 32296183, 33961781]; RAB2B (IntAct/BioGRID) [PMID 28514442, 32296183, 33961781]; SERAC1 (BioGRID) [PMID 33961781]; TMEM263 (BioGRID) [PMID 33961781].